Organism: Homo sapiens
Source: miEAA, GO Annotations indirect mature

microRNAs (62):
- hsa-let-7c-3p
- hsa-miR-1-3p
- hsa-miR-100-5p
- hsa-miR-105-5p
- hsa-miR-1181
- hsa-miR-122-5p
- hsa-miR-1229-3p
- hsa-miR-1264
- hsa-miR-1277-5p
- hsa-miR-1468-3p
- hsa-miR-148a-3p
- hsa-miR-148b-3p
- hsa-miR-152-3p
- hsa-miR-190a-3p
- hsa-miR-19a-3p
- hsa-miR-19b-3p
- hsa-miR-208a-5p
- hsa-miR-208b-5p
- hsa-miR-218-5p
- hsa-miR-22-3p
- hsa-miR-223-5p
- hsa-miR-27b-5p
- hsa-miR-30a-3p
- hsa-miR-30d-3p
- hsa-miR-30e-3p
- hsa-miR-320a-3p
- hsa-miR-335-3p
- hsa-miR-335-5p
- hsa-miR-33a-5p
- hsa-miR-34a-5p
- hsa-miR-367-5p
- hsa-miR-3671
- hsa-miR-4276
- hsa-miR-431-5p
- hsa-miR-4480
- hsa-miR-4517
- hsa-miR-4639-5p
- hsa-miR-486-5p
- hsa-miR-497-3p
- hsa-miR-5011-5p
- hsa-miR-511-3p
- hsa-miR-512-3p
- hsa-miR-512-5p
- hsa-miR-5195-5p
- hsa-miR-526b-5p
- hsa-miR-548aj-5p
- hsa-miR-548aw
- hsa-miR-548f-5p
- hsa-miR-548g-5p
- hsa-miR-548x-5p
- hsa-miR-556-5p
- hsa-miR-561-3p
- hsa-miR-577
- hsa-miR-578
- hsa-miR-607
- hsa-miR-649
- hsa-miR-6507-3p
- hsa-miR-6821-5p
- hsa-miR-6882-3p
- hsa-miR-7853-5p
- hsa-miR-8485
- hsa-miR-9-5p

microRNA set: regulation of macrophage colony-stimulating factor production (GO:1901256)
